Abnormal Exocrine Pancreas Morphology MP:0005220
Mus musculus, Enrichr library MGI Mammalian Phenotype Level 4 2024

Set type: genes associated with a phenotype
Resource: http://www.informatics.jax.org/

Genes (14):
Bhlha15, Hes1, Egfr, Serpinf1, Pkd1, Ppt2, Eif2ak3, Tlr7, E2f1, Vipr1, Gnptab, Gdf11, Mmut, Lepr
